GO term: premeiotic DNA replication
Species: Candida albicans SC5314
Database: Gene Ontology annotations
Description: The replication of DNA that precedes meiotic cell division.
Identifier: GO:0006279
Synonyms: DNA replication involved in S phase involved in meiotic cell cycle; DNA replication involved in S-phase involved in meiotic cell cycle; meiotic cell cycle DNA replication; meiotic nuclear cell cycle DNA replication; nuclear cell cycle DNA replication involved in meiotic cell cycle
Parent terms: is a nuclear DNA replication; is a meiotic cell cycle process
Aspect: biological process
Evidence codes: IEA electronic annotation

Genes annotated directly: acts upstream of or within, IEA (9):
- CDC46 (MCM DNA helicase complex subunit)
- CDC47 (DNA replication licensing factor MCM7)
- CDC54 (MCM DNA helicase complex subunit)
- HYS2 (DNA-directed DNA polymerase delta subunit)
- MCM2 (MCM DNA helicase complex subunit)
- MCM3 (MCM DNA helicase complex subunit)
- MCM6 (MCM DNA helicase complex subunit)
- POL2 (DNA polymerase epsilon catalytic subunit)
- RFA1 (replication factor A subunit protein)
